Relations of Homo sapiens FCGR3B in MSigDB transcription factor motif sets, through Pathway Commons

FCGR3B has its expression controlled by ETV4; ZIC1.